Factor: mes-4 (Histone-lysine N-methyltransferase mes-4)
Species: Caenorhabditis elegans
Database: GTRD 18.06
Method: at least one ChIP-seq meta-cluster of the factor in the promoter, -1000 to +100 bp from the transcription start site

Bound genes (14):
C53B7.8 F30H5.4 F32E10.10 gfrl-1 rpr-1 T03F7.14 T03F7.8 T19B4.8 T19B4.9 Y69A2AR.38 Y75B12B.11 Y75B12B.12 ZK994.7 ZK994.t2
